Organism: Homo sapiens
Source: miEAA, miRTarBase mature

microRNAs (6):
hsa-let-7b-5p, hsa-miR-4638-5p, hsa-miR-423-3p, hsa-miR-16-5p, hsa-miR-192-5p, hsa-miR-30a-5p

microRNA set: KIDINS220
